Organism: Homo sapiens
Source: Rat Genome Database disease ontology annotations (part 2 of 5)
Evidence codes: HEP high-throughput expression pattern; IAGP association of genotype and phenotype

Genes annotated directly, continued:
- PSTPIP1: IAGP from ClinVar; IAGP from ClinVar PMID:28492532
- PTPN13: IAGP from ClinVar; IAGP from ClinVar PMID:25741868
- PTPRQ: IAGP from ClinVar; IAGP from ClinVar PMID:25741868
- PTPRS: IAGP from ClinVar; IAGP from ClinVar PMID:25741868
- PTPRT: IAGP from ClinVar; IAGP from ClinVar PMID:25741868
- PTS: IAGP from ClinVar; IAGP from ClinVar PMID:28492532
- QARS1: IAGP from ClinVar; IAGP from ClinVar PMID:28492532
- RAB3GAP1: IAGP from ClinVar; IAGP from ClinVar PMID:25741868
- RAD21: IAGP from ClinVar; IAGP from ClinVar PMID:28492532
- RANBP2: IAGP from ClinVar; IAGP from ClinVar PMID:28492532
- RB1: IAGP from ClinVar PMID:25741868
- RBFOX1: IAGP from ClinVar; IAGP from ClinVar PMID:25741868
- REV3L: IAGP from ClinVar; IAGP from ClinVar PMID:28492532
- RNASEH1: IAGP from ClinVar PMID:25741868
- RNASEH2B: IAGP from ClinVar; IAGP from ClinVar PMID:25741868
- RNASEH2C (ribonuclease H2 subunit C): IAGP from ClinVar PMID:25500883
- RNF213: IAGP from ClinVar; IAGP from ClinVar PMID:25741868
- ROS1: IAGP from ClinVar; IAGP from ClinVar PMID:26539891
- RPA1: IAGP from ClinVar; IAGP from ClinVar PMID:25741868
- RPGRIP1: IAGP from ClinVar PMID:33737949
- RPGRIP1L: IAGP from ClinVar PMID:18414213
- RPS26: IAGP from ClinVar PMID:20116044
- RRAS: IAGP from ClinVar; IAGP from ClinVar PMID:28492532
- RRM2B: IAGP from ClinVar; IAGP from ClinVar PMID:19138848
- RSPH1: IAGP from ClinVar; IAGP from ClinVar PMID:16199547
- RSPH4A: IAGP from ClinVar; IAGP from ClinVar PMID:25741868
- RUNX1: IAGP from ClinVar; IAGP from ClinVar PMID:25741868
- RYR2: IAGP from ClinVar; IAGP from ClinVar PMID:24033266
- SACS: IAGP from ClinVar; IAGP from ClinVar PMID:19779133
- SALL1: IAGP from ClinVar; IAGP from ClinVar PMID:25741868
- SAMD11: IAGP from ClinVar; IAGP from ClinVar PMID:25741868
- SBDS (SBDS ribosome maturation factor): IAGP from ClinVar PMID:12496757
- SCARB1: IAGP from ClinVar PMID:25741868
- SCN1A: IAGP from ClinVar PMID:25741868
- SDHA (succinate dehydrogenase complex flavoprotein subunit A): IAGP from ClinVar; IAGP from ClinVar PMID:25741868
- SDHAF2: IAGP from ClinVar; IAGP from ClinVar PMID:28492532
- SEMA3C: IAGP from ClinVar; IAGP from ClinVar PMID:25741868
- SEPTIN9: IAGP from ClinVar; IAGP from ClinVar PMID:25741868
- SERAC1: IAGP from ClinVar; IAGP from ClinVar PMID:25741868
- SERPINH1: IAGP from ClinVar; IAGP from ClinVar PMID:25741868
- SERPINI1: IAGP from ClinVar PMID:25741868
- SETD2: IAGP from ClinVar; IAGP from ClinVar PMID:25741868
- SGCD: IAGP from ClinVar; IAGP from ClinVar PMID:25741868
- SGSH (N-sulfoglucosamine sulfohydrolase): IAGP from ClinVar; IAGP from ClinVar PMID:25741868
- SHANK3: IAGP from ClinVar; IAGP from ClinVar PMID:25741868
- SIL1: IAGP from ClinVar PMID:25741868
- SLC17A5 (solute carrier family 17 member 5): IAGP from ClinVar; IAGP from ClinVar PMID:25741868
- SLC22A5: IAGP from ClinVar PMID:18673259
- SLC25A20: IAGP from ClinVar; IAGP from ClinVar PMID:28492532
- SLC25A46: IAGP from ClinVar; IAGP from ClinVar PMID:25741868
- SLC36A2: IAGP from ClinVar; IAGP from ClinVar PMID:28492532
- SLC6A8: IAGP from ClinVar; IAGP from ClinVar PMID:15154114
- SLCO1B1: IAGP from ClinVar PMID:25741868
- SMOC2: IAGP from ClinVar; IAGP from ClinVar PMID:28492532
- SNX10: IAGP from ClinVar PMID:25741868
- SON: IAGP from ClinVar; IAGP from ClinVar PMID:28492532
- SORD: IAGP from ClinVar PMID:25741868
- SOS1: IAGP from ClinVar; IAGP from ClinVar PMID:10675333; IAGP from ClinVar PMID:25741868; 1 more
- SP110: IAGP from ClinVar; IAGP from ClinVar PMID:25741868
- SPAG1: IAGP from ClinVar; IAGP from ClinVar PMID:25741868
- SPARC: IAGP from ClinVar; IAGP from ClinVar PMID:25741868
- SPAST: IAGP from ClinVar; IAGP from ClinVar PMID:25741868
- SPG11: IAGP from ClinVar; IAGP from ClinVar PMID:19466474
- SPG7: IAGP from ClinVar; IAGP from ClinVar PMID:16534102
- SPTAN1: IAGP from ClinVar; IAGP from ClinVar PMID:25741868; IAGP from ClinVar PMID:28492532
- STAC3: IAGP from ClinVar; IAGP from ClinVar PMID:25741868
- STAMBP: IAGP from ClinVar; IAGP from ClinVar PMID:23542699
- STIL: IAGP from ClinVar PMID:25741868
- STIM1: IAGP from ClinVar; IAGP from ClinVar PMID:25741868
- SUFU: IAGP from ClinVar; IAGP from ClinVar PMID:16199547
- SUOX: IAGP from ClinVar; IAGP from ClinVar PMID:25741868
- SURF1: IAGP from ClinVar; IAGP from ClinVar PMID:10443880; IAGP from ClinVar PMID:28492532
- SYNE1: IAGP from ClinVar; IAGP from ClinVar PMID:25401298
- SYNJ1: IAGP from ClinVar; IAGP from ClinVar PMID:25741868
- SYNPO: IAGP from ClinVar; IAGP from ClinVar PMID:28492532
- SZT2: IAGP from ClinVar; IAGP from ClinVar PMID:25741868
- TAF1: IAGP from ClinVar; IAGP from ClinVar PMID:25741868
- TAF13: IAGP from ClinVar; IAGP from ClinVar PMID:25741868
- TALDO1 (transaldolase 1): IAGP from ClinVar; IAGP from ClinVar PMID:25741868
- TAPT1: IAGP from ClinVar; IAGP from ClinVar PMID:25741868
- TBC1D8B: IAGP from ClinVar PMID:25741868
- TBCK (TBC1 domain containing kinase): IAGP from ClinVar; IAGP from ClinVar PMID:16199547
- TCTN1: IAGP from ClinVar; IAGP from ClinVar PMID:25741868
- TFG (trafficking from ER to golgi regulator): IAGP from ClinVar; IAGP from ClinVar PMID:25741868
- TG: IAGP from ClinVar; IAGP from ClinVar PMID:28492532
- TGFB3: IAGP from ClinVar; IAGP from ClinVar PMID:25741868
- TGFBR1: IAGP from ClinVar; IAGP from ClinVar PMID:25741868
- THADA (THADA armadillo repeat containing): IAGP from ClinVar PMID:25741868
- TIMM50 (translocase of inner mitochondrial membrane 50): IAGP from ClinVar; IAGP from ClinVar PMID:17576681
- TLR3: IAGP from ClinVar; IAGP from ClinVar PMID:25741868
- TLR7: IAGP from ClinVar; IAGP from ClinVar PMID:25741868
- TMEM237: IAGP from ClinVar; IAGP from ClinVar PMID:25741868
- TMEM67: IAGP from ClinVar; IAGP from ClinVar PMID:17160906; IAGP from ClinVar PMID:18327255
- TNNI3: IAGP from ClinVar; IAGP from ClinVar PMID:25741868
- TNNT1: IAGP from ClinVar; IAGP from ClinVar PMID:25741868
- TNS2: IAGP from ClinVar; IAGP from ClinVar PMID:28492532
- TNXB: IAGP from ClinVar; IAGP from ClinVar PMID:23620400; IAGP from ClinVar PMID:25741868
- TP53 (tumor protein p53): IAGP from ClinVar; IAGP from ClinVar PMID:10980596; IAGP from ClinVar PMID:11793474; 2 more
- TP53BP2: IAGP from ClinVar PMID:28492532
- TPI1 (triosephosphate isomerase 1): IAGP from ClinVar; IAGP from ClinVar PMID:25741868
- TRAPPC11: IAGP from ClinVar; IAGP from ClinVar PMID:25741868
- TRAPPC9: IAGP from ClinVar; IAGP from ClinVar PMID:25741868
- TRIM28: IAGP from ClinVar; IAGP from ClinVar PMID:28492532
- TRMU: IAGP from ClinVar; IAGP from ClinVar PMID:25741868
- TRNT1: IAGP from ClinVar; IAGP from ClinVar PMID:25741868
- TRPV4: IAGP from ClinVar; IAGP from ClinVar PMID:25741868
- TSC2: IAGP from ClinVar; IAGP from ClinVar PMID:21309039; IAGP from ClinVar PMID:25363768; 1 more
- TTN: IAGP from ClinVar; IAGP from ClinVar PMID:23861362
- TUBGCP6: IAGP from ClinVar; IAGP from ClinVar PMID:28492532
- TUSC3: IAGP from ClinVar; IAGP from ClinVar PMID:28492532
- TWNK: IAGP from ClinVar PMID:25741868
- TXNRD2: IAGP from ClinVar; IAGP from ClinVar PMID:16199547; IAGP from ClinVar PMID:28492532
- UBA1: IAGP from ClinVar; IAGP from ClinVar PMID:25741868
- UBR4: IAGP from ClinVar; IAGP from ClinVar PMID:25741868
- UROS: IAGP from ClinVar; IAGP from ClinVar PMID:25741868
- USP18: IAGP from ClinVar; IAGP from ClinVar PMID:25741868
- UTP4: IAGP from ClinVar; IAGP from ClinVar PMID:28492532
- VHL: IAGP from ClinVar; IAGP from ClinVar PMID:17024664
- VLDLR: IAGP from ClinVar; IAGP from ClinVar PMID:25741868
- VPS13B: IAGP from ClinVar; IAGP from ClinVar PMID:19006247
- VPS13C: IAGP from ClinVar; IAGP from ClinVar PMID:25741868
- VPS33A: IAGP from ClinVar; IAGP from ClinVar PMID:25741868
- VPS45: IAGP from ClinVar; IAGP from ClinVar PMID:25741868
- VWF: IAGP from ClinVar; IAGP from ClinVar PMID:17190853
- WASHC5: IAGP from ClinVar; IAGP from ClinVar PMID:25741868
- WDR36: IAGP from ClinVar; IAGP from ClinVar PMID:28492532
- WFS1: IAGP from ClinVar; IAGP from ClinVar PMID:12955714; IAGP from ClinVar PMID:15234338
- WHRN: IAGP from ClinVar; IAGP from ClinVar PMID:24033266
- WNK4: IAGP from ClinVar; IAGP from ClinVar PMID:25741868
- WNT10A: IAGP from ClinVar PMID:25741868
- XPC: IAGP from ClinVar; IAGP from ClinVar PMID:18414213
- ZAP70: IAGP from ClinVar; IAGP from ClinVar PMID:25741868
- ZC3H4: IAGP from ClinVar; IAGP from ClinVar PMID:25741868
- ZFYVE26: IAGP from ClinVar; IAGP from ClinVar PMID:25741868
- ZFYVE27: IAGP from ClinVar; IAGP from ClinVar PMID:16826525
- ZNF469: IAGP from ClinVar; IAGP from ClinVar PMID:25741868

Genes annotated directly: IAGP from ClinVar (11231):
A1BG, A1CF, A2ML1, A3GALT2, A4GALT, AAAS, AACS, AADAT, AAGAB, AAK1, AAMP, AANAT, AASDH, AASDHPPT, AASS, AATBC, AATF, ABAT, ABCA1, ABCA12, ABCA13, ABCA2, ABCA3, ABCA4, ABCA5,
ABCA6, ABCA7, ABCA8, ABCB1, ABCB10, ABCB4, ABCB7, ABCB8, ABCB9, ABCC1, ABCC10, ABCC11, ABCC2, ABCC3, ABCC5, ABCC6, ABCD2, ABCD3, ABCE1, ABCF1, ABCF3, ABCG1, ABCG2, ABCG4, ABHD1,
ABHD12B, ABHD14B, ABHD16A, ABHD17A, ABHD17B, ABHD18, ABHD2, ABHD3, ABHD4, ABHD5, ABHD6, ABI1, ABI2, ABI3, ABI3BP, ABITRAM, ABL1, ABL2, ABLIM1, ABLIM2, ABLIM3, ABO, ABR, ABRAXAS1, ABRAXAS2,
ABT1, ABTB1, ABTB2, AC011095.1, AC068587.4, AC138649.1, ACAA1, ACAA2, ACACA, ACACB, ACAD10, ACAD8, ACADL, ACADM, ACADS, ACADVL, ACAP1, ACAP2, ACAP3, ACAT1, ACAT2, ACBD3, ACBD4, ACBD5, ACBD6,
ACCS, ACD, ACE, ACE2, ACER2, ACIN1, ACKR1, ACKR2, ACKR3, ACKR5, ACLY, ACOT11, ACOT7, ACOT9, ACOX1, ACOX2, ACOX3, ACOXL, ACP1, ACP2, ACP3, ACP4, ACP6, ACR, ACSF2,
ACSF3, ACSL1, ACSL3, ACSL4, ACSL5, ACSL6, ACSM3, ACSM5, ACSM6, ACSS1, ACSS2, ACSS3, ACTA2, ACTB, ACTL6A, ACTN1, ACTN3, ACTR10, ACTR1A, ACTR1B, ACTR2, ACTR3, ACTR3B, ACTR5, ACTR6,
ACTR8, ACVR1B, ACVR2A, ACVR2B, ACY3, ACYP1, ADA, ADAM10, ADAM11, ADAM12, ADAM17, ADAM19, ADAM21, ADAM22, ADAM32, ADAM33, ADAM8, ADAM9, ADAMTS1, ADAMTS12, ADAMTS14, ADAMTS15, ADAMTS17, ADAMTS18, ADAMTS19,
ADAMTS2, ADAMTS20, ADAMTS4, ADAMTS5, ADAMTS6, ADAMTS7, ADAMTS8, ADAMTS9-AS2, ADAMTSL1, ADAMTSL4, ADAMTSL5, ADAP1, ADAP2, ADAR, ADARB1, ADARB2, ADAT1, ADAT2, ADCK1, ADCK2, ADCK5, ADCY3, ADCY4, ADCY5, ADCY6,
ADCY7, ADCY9, ADCYAP1R1, ADD1, ADD2, ADGB, ADGRA1, ADGRA2, ADGRA3, ADGRB1, ADGRB2, ADGRB3, ADGRD1, ADGRE1, ADGRE2, ADGRE5, ADGRF1, ADGRF3, ADGRF4, ADGRF5, ADGRG1, ADGRG2, ADGRG3, ADGRG5, ADGRG6,
ADGRL2, ADGRL4, ADGRV1, ADH1B, ADH5, ADHFE1, ADI1, ADIPOR1, ADIPOR2, ADISSP, ADM, ADM2, ADNP, ADPGK, ADPRS, ADRM1, ADSL, ADSS1, ADSS2, AEBP2, AEN, AFAP1, AFAP1L2, AFDN, AFDN-DT,
AFF1, AFF2, AFF3, AFF4, AFG1L, AFG2A, AFG3L2, AFMID, AFTPH, AGA, AGAP1, AGAP2, AGAP3, AGBL2, AGBL3, AGBL4, AGBL5, AGER, AGFG1, AGFG2, AGGF1, AGL, AGMAT, AGMO, AGO1,
AGO3, AGO4, AGPAT1, AGPAT2, AGPAT3, AGPAT4, AGPAT5, AGR3, AGTPBP1, AGTR1, AGTRAP, AGXT2, AHCTF1, AHCY, AHCYL1, AHCYL2, AHDC1, AHI1, AHNAK, AHNAK2, AHR, AHSA1, AHSG, AIDA, AIF1,
AIF1L, AIFM2, AIFM3, AIG1, AIMP1, AIRIM, AJAP1, AJUBA, AK3, AK4, AK7, AK9, AKAP1, AKAP10, AKAP11, AKAP12, AKAP13, AKAP3, AKAP6, AKAP7, AKAP8, AKAP8L, AKIP1, AKIRIN1, AKNA,
AKR1A1, AKR1B1, AKR1B10, AKR1B15, AKR1C2, AKR1C3, AKR1C4, AKR1C8, AKR1E2, AKR7A2, AKR7A3, AKR7L, AKT1, AKT1S1, AKT2, AKT3, AKTIP, AL109918.1, ALAD, ALAS1, ALDH16A1, ALDH1A1, ALDH1A2, ALDH1L1, ALDH1L2,
ALDH2, ALDH3A1, ALDH3A2, ALDH3B1, ALDH3B2, ALDH4A1, ALDH5A1, ALDH9A1, ALDOC, ALG10, ALG10B, ALG11, ALG13, ALG1L2, ALG3, ALG8, ALG9, ALK, ALKAL2, ALKBH1, ALKBH2, ALKBH5, ALKBH6, ALKBH7, ALKBH8,
ALMS1, ALOX12-AS1, ALOX12B, ALOX15B, ALOX5AP, ALPG, ALPK1, ALPK2, ALPP, ALS2CL, ALX4, AMBP, AMBRA1, AMD1, AMDHD1, AMDHD2, AMFR, AMHR2, AMIGO2, AMMECR1, AMMECR1L, AMN, AMOTL1, AMOTL2, AMPD3,
AMPH, AMT, AMY2B, AMZ2, ANAPC1, ANAPC10, ANAPC11, ANAPC13, ANAPC15, ANAPC16, ANAPC2, ANAPC4, ANAPC5, ANAPC7, ANGEL1, ANGEL2, ANGPT4, ANGPTL4, ANK2, ANK3, ANKAR, ANKDD1A, ANKFY1, ANKHD1-EIF4EBP3, ANKIB1,
ANKLE1, ANKLE2, ANKMY1, ANKRA2, ANKRD10, ANKRD11, ANKRD12, ANKRD13A, ANKRD13B, ANKRD13C, ANKRD13C-DT, ANKRD13D, ANKRD16, ANKRD17, ANKRD18A, ANKRD2, ANKRD22, ANKRD23, ANKRD24, ANKRD27, ANKRD28, ANKRD30BL, ANKRD33, ANKRD33B, ANKRD36,
ANKRD36B, ANKRD40, ANKRD44, ANKRD46, ANKRD52, ANKRD53, ANKRD54, ANKRD55, ANKRD6, ANKRD65, ANKRD9, ANKS1A, ANKS1B, ANKS4B, ANKS6, ANLN, ANO1, ANO10, ANO2, ANO5, ANO6, ANO7, ANO8, ANO9, ANOS1,
ANP32A, ANP32B, ANP32E, ANPEP, ANTKMT, ANTXR1, ANTXRL, ANXA1, ANXA2, ANXA3, ANXA4, ANXA5, ANXA6, ANXA7, ANXA9, AOAH, AOC1, AOC2, AOC3, AOPEP, AOX1, AP1AR, AP1B1, AP1G1, AP1M1,
AP1M2, AP1S1, AP1S3, AP2A1, AP2A2, AP2B1, AP2M1, AP2S1, AP3D1, AP3M1, AP3M2, AP3S1, AP4B1, AP4E1, AP4S1, AP5B1, AP5S1, AP5Z1, APAF1, APBA2, APBA3, APBB1IP, APBB2, APBB3, APC,
APC2, APCDD1, APCDD1L, APEH, APEX1, APEX2, APH1A, APH1B, APIP, APLF, APLN, APLP1, APLP2, APMAP, APOBEC2, APOBEC3D, APOBEC3F, APOC1, APOE, APOL1, APOL2, APOL3, APOL4, APOL6, APOLD1,
APOM, APOO, APOOL, APP, APPBP2, APPL1, APPL2, APRT, APTX, AQP1, AQP11, AQP5, AQP6, AQP7, AQP9, AQR, AR, ARAF, ARAP1, ARAP2, ARAP3, ARB2A, ARC, ARCN1, AREL1,
ARF1, ARF3, ARFGAP1, ARFGAP2, ARFGAP3, ARFGEF1, ARFGEF2, ARFGEF3, ARFIP1, ARFIP2, ARFRP1, ARHGAP1, ARHGAP10, ARHGAP12, ARHGAP15, ARHGAP17, ARHGAP18, ARHGAP21, ARHGAP22, ARHGAP23, ARHGAP24, ARHGAP26, ARHGAP27, ARHGAP29, ARHGAP31,
ARHGAP32, ARHGAP33, ARHGAP35, ARHGAP36, ARHGAP39, ARHGAP4, ARHGAP40, ARHGAP42, ARHGAP44, ARHGAP45, ARHGAP9, ARHGDIA, ARHGDIB, ARHGEF1, ARHGEF10, ARHGEF10L, ARHGEF11, ARHGEF12, ARHGEF16, ARHGEF17, ARHGEF18, ARHGEF19, ARHGEF2, ARHGEF25, ARHGEF26,
ARHGEF26-AS1, ARHGEF3, ARHGEF37, ARHGEF38, ARHGEF39, ARHGEF4, ARHGEF40, ARHGEF6, ARHGEF7, ARHGEF9, ARID1A, ARID2, ARID3A, ARID3B, ARID4A, ARID4B, ARID5B, ARIH1, ARIH2, ARK2N, ARL1, ARL13B, ARL15, ARL16, ARL2BP,
ARL3, ARL4A, ARL5A, ARL5B, ARL5C, ARL6, ARL6IP1, ARL6IP4, ARL6IP6, ARL8A, ARL9, ARMC1, ARMC10, ARMC2, ARMC3, ARMC5, ARMC6, ARMC8, ARMC9, ARMCX1, ARMCX2, ARMCX4, ARMH1, ARMH3, ARMH4,
ARNT, ARNT2, ARPC1A, ARPC1B, ARPC2, ARPC3, ARPP19, ARR3, ARRB1, ARRB2, ARRDC1, ARRDC2, ARRDC3, ARRDC3-AS1, ARRDC4, ARRDC5, ARSB, ARSD, ARSG, ARSK, ART5, ARV1, ARX, ASAP1, ASAP2,
ASAP3, ASB1, ASB13, ASB16-AS1, ASB2, ASB6, ASB7, ASCC1, ASCC3, ASCL3, ASF1B, ASGR1, ASH1L, ASH2L, ASIC1, ASIC2, ASIC3, ASIC4, ASL, ASMT, ASMTL, ASMTL-AS1, ASPDH, ASPG, ASPH,
ASPM, ASPSCR1, ASS1, ASTE1, ASTL, ASTN1, ASTN2, ASXL1, ASXL2, ASXL3, ATAD2, ATAD2B, ATAD3A, ATAD3B, ATAD3C, ATAD5, ATAT1, ATE1, ATF1, ATF2, ATF4, ATF6, ATF6B, ATF7IP, ATF7IP2,
ATG10, ATG101, ATG12, ATG13, ATG16L1, ATG16L2, ATG2A, ATG2B, ATG3, ATG4A, ATG4B, ATG4C, ATG4D, ATG5, ATG7, ATG9A, ATG9B, ATIC, ATL2, ATMIN, ATN1, ATOH8, ATOSB, ATOX1, ATP10A,
ATP10B, ATP10D, ATP11A, ATP11B, ATP11C, ATP13A1, ATP13A2, ATP13A3, ATP13A4, ATP13A5, ATP1A1, ATP1A3, ATP1A4, ATP1B1, ATP1B2, ATP1B3, ATP23, ATP2A2, ATP2A3, ATP2B1, ATP2B2, ATP2C1, ATP2C2, ATP5F1A, ATP5F1C,
ATP5F1D, ATP5MC2, ATP5MC3, ATP5ME, ATP5MJ, ATP5MK, ATP5PB, ATP5PF, ATP5PO, ATP6AP1, ATP6AP1-DT, ATP6AP2, ATP6V0A1, ATP6V0A4, ATP6V0B, ATP6V0C, ATP6V0D1, ATP6V0D2, ATP6V0E1, ATP6V0E2, ATP6V0E2-AS1, ATP6V1A, ATP6V1B1, ATP6V1B2, ATP6V1C2,
ATP6V1E1, ATP6V1E2, ATP6V1F, ATP6V1H, ATP7A, ATP8A2, ATP8B1, ATP8B2, ATP9A, ATP9B, ATPAF1, ATPAF2, ATPSCKMT, ATR, ATRAID, ATRN, ATRNL1, ATRX, ATXN1, ATXN10, ATXN2, ATXN2L, ATXN3, ATXN7, ATXN7L1,
ATXN7L2, ATXN7L3, AUH, AUNIP, AUP1, AURKA, AURKB, AUTS2, AVEN, AVIL, AVL9, AVP, AXDND1, AXIN1, AXIN2, AXL, AZI2, AZIN1, B3GALNT1, B3GALNT2, B3GAT1, B3GAT1-DT, B3GLCT, B3GNT2, B3GNT8,
B3GNT9, B4GALNT3, B4GALNT4, B4GALT1, B4GALT2, B4GALT5, B4GALT6, B4GALT7, B9D2, BAALC, BAAT, BABAM1, BABAM2, BACE1, BACE2, BACH1, BACH2, BAG2, BAG3, BAG4, BAG5, BAG6, BAHCC1, BAHD1, BAIAP2,
BAIAP2L1, BAIAP3, BAK1, BANCR, BANF1, BANF2, BANK1, BANP, BAP1, BARX1, BARX2, BASP1, BATF, BAX, BAZ1A, BAZ1B, BAZ2A, BAZ2B, BBC3, BBIP1, BBLN, BBOX1, BBS1, BBS10, BBS4,
BBS7, BBX, BCAM, BCAP31, BCAR1, BCAR3, BCAR4, BCAS1, BCAS3, BCAS4, BCAT1, BCAT2, BCCIP, BCHE, BCKDHA, BCKDHB, BCKDK, BCL10, BCL11A, BCL11B, BCL2L1, BCL2L11, BCL2L12, BCL2L13, BCL2L14,
BCL3, BCL6, BCL7A, BCL7B, BCL9, BCL9L, BCLAF1, BCLAF3, BCOR, BCORL1, BCR, BCS1L, BDH1, BDH2, BDNF-AS, BDP1, BECN1, BEND2, BEND4, BEND7, BEST1, BEST3, BET1L, BEX4, BFAR,
BHLHE40, BHLHE41, BHMT, BHMT2, BICC1, BICD1, BICDL1, BICDL2, BICRA, BICRAL, BID, BIN1, BIN2, BIN3, BIRC2, BIRC5, BIRC6, BIRC7, BKGD, BLACAT1, BLMH, BLNK, BLOC1S2, BLTP1, BLTP2,
BLTP3A, BLTP3B, BLVRB, BLZF1, BMAL1, BMAL2, BMP1, BMP2K, BMP3, BMP4, BMP8A, BMPER, BMPR1A, BMPR1B, BMPR2, BMS1, BMX, BNC2, BNIP1, BNIP2, BNIP3L, BOC, BOD1, BOD1L1, BOK,
BOLA1, BOLA3, BOLL, BORA, BPGM, BPHL, BPI, BPIFA2, BPIFB1, BPIFB3, BPNT1, BPNT2, BPTF, BRAF, BRAP, BRCA1, BRCA2, BRCC3, BRD1, BRD3, BRD3OS, BRD4, BRD7, BRD8, BRD9,
BRF1, BRF2, BRI3, BRK1, BRME1, BRMS1, BRMS1L, BROX, BRPF1, BRPF3, BRSK1, BRSK2, BRWD1, BRWD3, BSDC1, BSG, BSN, BST1, BST2, BTAF1, BTBD1, BTBD10, BTBD19, BTBD2, BTBD9,
BTC, BTF3, BTF3L4, BTK, BTLA, BTN2A2, BTN3A1, BTN3A2, BTN3A3, BTNL3, BTNL8, BTRC, BUB1, BUB1B, BUB3, BUD13, BUD23, BUD31, BYSL, BZW1, BZW2, C10orf143, C10orf55, C10orf67, C10orf88,
C10orf95-AS1, C11orf16, C11orf21, C11orf24, C11orf58, C11orf65, C12orf56, C12orf76, C14orf119, C14orf132, C14orf93, C15orf40, C16orf46, C16orf86, C16orf89, C16orf96, C17orf58, C17orf67, C17orf75, C18orf54, C19orf12, C19orf18, C19orf44, C19orf47, C19orf53,
C19orf67, C1D, C1orf116, C1orf141, C1orf159, C1orf162, C1orf198, C1orf21, C1orf220, C1orf226, C1orf35, C1QA, C1QBP, C1QL2, C1QTNF1, C1QTNF12, C1QTNF7, C1RL, C1S, C2, C20orf203, C20orf204, C20orf96, C21orf58, C21orf91,
C21orf91-OT1, C22orf15, C22orf23, C22orf39, C2CD2, C2CD2L, C2CD4A, C2CD4D-AS1, C2CD5, C2orf42, C2orf69, C2orf74-DT, C2orf76, C3AR1, C3orf18, C3orf22, C3orf38, C3orf49, C3orf52, C3orf70, C4orf33, C4orf46, C5, C5AR2, C5orf15,
C5orf22, C5orf24, C5orf58, C6, C6orf118, C6orf132, C6orf15, C6orf52, C6orf62, C6orf89, C8G, C8orf33, C8orf34, C8orf58, C8orf82, C9orf152, C9orf40, C9orf72, C9orf78, C9orf85, CA11, CA12, CA13, CA14, CA2,
CA4, CA8, CAB39, CAB39L, CABIN1, CABLES1, CABLES2, CABYR, CACFD1, CACHD1, CACNA1A, CACNA1B, CACNA1C, CACNA1D, CACNA1E, CACNA1F, CACNA1G, CACNA1H, CACNA1I, CACNA2D1, CACNA2D3, CACNA2D4, CACNB1, CACNB2, CACNB3,
CACNG2, CACNG6, CACTIN, CACUL1, CACYBP, CAD, CADM1, CADM4, CADPS, CADPS2, CALCOCO1, CALCOCO2, CALD1, CALHM2, CALM1, CALM2, CALM3, CALML4, CALN1, CALR, CALU, CAMK1D, CAMK1G, CAMK2A, CAMK2B,
CAMK2D, CAMK2G, CAMK2N1, CAMKK1, CAMKK2, CAMLG, CAMSAP1, CAMSAP3, CAMTA1, CAMTA2, CAND1, CAND2, CANT1, CANX, CAP1, CAP2, CAPG, CAPN1, CAPN10, CAPN12, CAPN13, CAPN14, CAPN15, CAPN2, CAPN3,
CAPN5, CAPN7, CAPN8, CAPN9, CAPNS1, CAPRIN1, CAPRIN2, CAPS, CAPS2, CAPSL, CAPZA1, CAPZA2, CAPZB, CARD18, CARD19, CARD6, CARD8, CARD8-AS1, CARF, CARINH, CARM1, CARMIL1, CARMIL2, CARMIL3, CARMN,
CARNS1, CARS1, CARS2, CASC2, CASC3, CASD1, CASK, CASKIN2, CASP1, CASP10, CASP12, CASP2, CASP4, CASP5, CASP6, CASP8, CASP9, CASQ1, CASS4, CASTOR1, CASZ1, CAT, CATSPER1, CATSPER2, CATSPER3,
CATSPERD, CATSPERE, CATSPERG, CATSPERT, CAV1, CAV2, CAVIN1, CAVIN2, CBARP, CBFA2T2, CBFA2T3, CBFB, CBL, CBLB, CBLC, CBLL1, CBLN1, CBLN4, CBR4, CBS, CBX1, CBX2, CBX3, CBX4, CBX5,
CBX6, CBX7, CBX8, CBY1, CC2D1A, CC2D1B, CC2D2A, CCAR1, CCBE1, CCDC102A, CCDC102B, CCDC106, CCDC107, CCDC112, CCDC117, CCDC12, CCDC120, CCDC122, CCDC124, CCDC125, CCDC126, CCDC127, CCDC13, CCDC134, CCDC136,
CCDC137, CCDC14, CCDC142, CCDC146, CCDC149, CCDC150, CCDC152, CCDC154, CCDC158, CCDC159, CCDC160, CCDC163, CCDC167, CCDC17, CCDC170, CCDC171, CCDC174, CCDC18, CCDC18-AS1, CCDC186, CCDC191, CCDC197, CCDC200, CCDC22, CCDC24,
CCDC25, CCDC27, CCDC28A, CCDC28A-AS1, CCDC28B, CCDC3, CCDC30, CCDC33, CCDC34, CCDC40, CCDC43, CCDC47, CCDC51, CCDC57, CCDC59, CCDC6, CCDC61, CCDC66, CCDC69, CCDC74B, CCDC77, CCDC80, CCDC82, CCDC85A, CCDC88A,
CCDC88B, CCDC88C, CCDC9, CCDC90B, CCDC92, CCDC93, CCDC97, CCDC9B, CCHCR1, CCKBR, CCL20, CCL23, CCL25, CCL26, CCL28, CCM2, CCM2L, CCN1, CCN3, CCNA1, CCNA2, CCNB1, CCNB1IP1, CCNB2, CCND1,
CCND2, CCNDBP1, CCNE1, CCNF, CCNG2, CCNH, CCNI, CCNJL, CCNL1, CCNL2, CCNT1, CCNT2, CCNY, CCNYL1, CCR1, CCR2, CCR3, CCR7, CCS, CCSAP, CCSER1, CCSER2, CCT2, CCT3, CCT4,
CCT5, CCT6A, CCT6B, CCT7, CCT8, CCZ1B, CD101, CD109, CD151, CD160, CD163, CD164, CD164L2, CD177, CD19, CD1B, CD1E, CD2, CD200, CD200R1, CD207, CD209, CD22, CD226, CD27-AS1,
CD276, CD2AP, CD2BP2, CD300A, CD300C, CD300LG, CD320, CD34, CD36, CD38, CD3G, CD4, CD40, CD44, CD46, CD47, CD5, CD55, CD59, CD6, CD63, CD68, CD69, CD72, CD74,
CD79B, CD81, CD82, CD83, CD86, CD8A, CD9, CD96, CD99, CD99L2, CDADC1, CDAN1, CDC123, CDC14B, CDC16, CDC20B, CDC23, CDC25A, CDC25B, CDC25C, CDC27, CDC34, CDC37, CDC37L1, CDC40,
CDC42, CDC42BPA, CDC42BPB, CDC42BPG, CDC42EP1, CDC42EP2, CDC42EP3, CDC42EP4, CDC42EP5, CDC42SE1, CDC42SE2, CDC45, CDC50A, CDC5L, CDC6, CDC7, CDCA2, CDCA3, CDCA7, CDCA7L, CDCA8, CDCP1, CDCP2, CDH11, CDH12,
CDH13, CDH15, CDH17, CDH18, CDH2, CDH22, CDH24, CDH26, CDH4, CDH5, CDH6, CDHR2, CDHR3, CDHR4, CDHR5, CDIN1, CDIP1, CDIPT, CDK1, CDK10, CDK11B, CDK12, CDK13, CDK14, CDK15,
CDK16, CDK17, CDK18, CDK19, CDK2, CDK2AP1, CDK2AP2, CDK4, CDK5, CDK5R1, CDK5RAP1, CDK5RAP3, CDK7, CDK9, CDKAL1, CDKL1, CDKL2, CDKL3, CDKL4, CDKL5, CDKN2B-AS1, CDKN2C, CDKN3, CDNF, CDO1,
CDON, CDPF1, CDR2, CDR2L, CDRT15, CDS1, CDS2, CDT1, CDV3, CDYL2, CEACAM19, CEACAM21, CEACAM5, CEBPG, CEBPZ, CECR2, CECR3, CELA2A, CELA2B, CELF1, CELF3, CELF4, CELF5, CELSR1, CELSR3,
CEMIP2, CENATAC, CENPC, CENPE, CENPF, CENPH, CENPI, CENPK, CENPL, CENPM, CENPN, CENPQ, CENPT, CENPV, CENPX, CEP104, CEP112, CEP120, CEP126, CEP128, CEP131, CEP135, CEP15, CEP162, CEP164,
CEP170, CEP170B, CEP192, CEP20, CEP250, CEP295, CEP350, CEP41, CEP43, CEP55, CEP63, CEP68, CEP70, CEP72, CEP78, CEP83, CEP85L, CEP89, CEP95, CEP97, CEPT1, CERCAM, CERK, CERKL, CERS2,
CERS3, CERS4, CERS5, CERS6, CERT1, CES2, CES3, CES4A, CETN2, CETN3, CETP, CFAP100, CFAP107, CFAP126, CFAP141, CFAP144, CFAP206, CFAP221, CFAP251, CFAP263, CFAP276, CFAP299, CFAP36, CFAP410, CFAP418-AS1,
CFAP43, CFAP45, CFAP46, CFAP47, CFAP52, CFAP58, CFAP61, CFAP65, CFAP68, CFAP69, CFAP70, CFAP73, CFAP74, CFAP77, CFAP91, CFAP92, CFAP95, CFAP97, CFB, CFDP1, CFL1, CFLAR, CFP, CFTR, CGGBP1,
CGN, CGNL1, CGREF1, CGRRF1, CHAF1A, CHAMP1, CHASERR, CHCHD3, CHCHD5, CHCHD6, CHCHD7, CHCT1, CHD1, CHD2, CHD3, CHD4, CHD6, CHD8, CHD9, CHDH, CHEK1, CHEK2, CHERP, CHFR, CHGA,
CHI3L1, CHI3L2, CHIC2, CHKA, CHKB-DT, CHL1, CHLSN, CHM, CHMP1A, CHMP2A, CHMP2B, CHMP4A, CHMP4B, CHMP4C, CHMP6, CHMP7, CHN1, CHN2, CHODL, CHORDC1, CHPF, CHPF2, CHRAC1, CHRDL1, CHRM3,
CHRNA1, CHRNA10, CHRNA6, CHRNA9, CHRNB1, CHRNB4, CHRND, CHRNE, CHST1, CHST10, CHST11, CHST12, CHST15, CHST5, CHST6, CHSY1, CHSY3, CHTF18, CHTOP, CHUK, CIAO1, CIAO2A, CIAO3, CIAPIN1, CIB1,
CIB2, CIB3, CIBAR1-DT, CIBAR2, CIC, CIDEC, CIITA, CILK1, CIMAP1B, CIMAP3, CIMIP2A, CIMIP2B, CIMIP2C, CIMIP5, CIP2A, CIRBP, CIROZ, CISD1, CISD3, CISH, CIZ1, CKAP2L, CKAP4, CKAP5, CKM,
CKMT1A, CKS1B, CKS2, CLASP1, CLASP2, CLASRP, CLBA1, CLCA2, CLCC1, CLCN2, CLCN5, CLCN6, CLCNKA, CLDN10, CLDN12, CLDN15, CLDN16, CLDN18, CLDN2, CLDN6, CLDND1, CLEC10A, CLEC11A, CLEC16A, CLEC19A,
CLEC2B, CLEC2D, CLEC4A, CLEC4G, CLEC4M, CLEC7A, CLEC9A, CLGN, CLHC1, CLIC4, CLIC5, CLIC6, CLINT1, CLIP1, CLIP2, CLK1, CLK2, CLK3, CLK4, CLLU1-AS1, CLMN, CLMP, CLN3, CLN5, CLN6,
CLN8, CLNK, CLNS1A, CLOCK, CLP1, CLPB, CLPP, CLPSL1, CLPTM1, CLPTM1L, CLPX, CLRN1-AS1, CLSPN, CLSTN1, CLSTN3, CLTA, CLTC, CLTRN, CLU, CLUH, CLVS1, CMAS, CMBL, CMC1, CMC2

Disease: ovarian serous cystadenocarcinoma
An ovary serous adenocarcinoma that has material basis in glandular epithelium, in which cystic accumulations of retained secretions are formed.
Identifier: DOID:5746
Parent terms: is a ovarian cystadenocarcinoma; is a ovary serous adenocarcinoma; is a Serous Cystadenoma
